Organism: Canis lupus familiaris
Source: Gene Ontology annotations
Aspect: biological process
Evidence codes: IBA biological aspect of ancestor; IEA electronic annotation

Genes annotated directly (1):
- NADK (NAD kinase): involved in, IEA; IBA

GO term: NADP+ biosynthetic process
The chemical reactions and pathways resulting in the formation of nicotinamide adenine dinucleotide phosphate (NADP+) from NAD+. NADP+ is a coenzyme that interconverts with its reduced form, NADPH, in many redox and biosynthetic reactions.
Identifier: GO:0006741
Synonyms: NADP (oxidized) biosynthesis; NADP (oxidized) biosynthetic process; NADP (reduced) biosynthesis; NADP (reduced) biosynthetic process; NADP anabolism; NADP biosynthesis
Parent terms: is a purine nucleotide biosynthetic process; is a NADP+ metabolic process; is a nicotinamide nucleotide biosynthetic process; is a NAD+ metabolic process
